Organism: Mus musculus
Source: Gene Ontology annotations
Aspect: biological process
Evidence codes: IDA direct assay; IEA electronic annotation; ISO sequence orthology; ISS sequence or structural similarity

Genes annotated directly (4):
- Icmt (isoprenylcysteine carboxyl methyltransferase): involved in, ISO
- Kcnk4 (potassium channel, subfamily K, member 4): involved in, ISS; ISO
- Insrr (insulin receptor-related receptor): involved in, IDA PMID:21641549; IEA; ISO
- Gh (growth hormone): involved in, IEA

GO term: cellular response to alkaline pH
Any process that results in a change in state or activity of a cell (in terms of movement, secretion, enzyme production, gene expression, etc.) as a result of a pH stimulus with pH > 7. pH is a measure of the acidity or basicity of an aqueous solution.
Identifier: GO:0071469
Synonyms: cellular response to basic pH
Parent terms: is a response to alkaline pH; is a cellular response to pH
